Organism: Homo sapiens
Source: ChEA3, ARCHS4 co-expression library
Content: the 300 genes whose expression follows the factor's most closely across public RNA-seq samples

Co-expressed genes (300):
CNOT4P1, IKZF1, FGD3, RPL7L1P8, OR10G1P, OR2G2, AKNA, RASSF5, CORO1A, IL7R, ARHGAP30, FMNL1, RHOH, TNFRSF1B, CD247, GIMAP1-GIMAP5, ARHGAP45, CD3E, ADGRE5, TRAFD1, MYLKP1, FAM78A, ZAP70, RGPD1, CYTIP,
LCP1, PTPRC, GIMAP1, PIK3CD, EVI2B, P2RY8, ITGAL, CCDC88C, KRT8P21, ARHGEF1, LIMD2, NLRC3, CHMP7, CYTH4, CSK, DEF6, GPSM3, H2AB1, CD7, HLA-B, WAS, RASSF1, BEND3, LEF1, CD37,
FCMR, WIPF1, DHX34, HCLS1, RASAL3, TBC1D10C, SUN2, ETS1, GRK2, GMIP, SMAP2, DOCK2, RBM38, TCF7, CD53, XPO6, RASGRP1, CYTH1, GIMAP6, DOCK8, ICAM3, HLA-A, LCP2, LBR, STK10,
TLE3, CXCR4, IL16, CCDC88B, ZDHHC18, S1PR4, CORO7, RNF166, MYO1F, MOB3A, LSP1, ARRB2, SAP25, JADE2, UHRF2, KLF13, CD28, INPP5D, CD48, SNRK, S1PR1, HLA-E, TMC8, PTPN6, PPP2R5C,
GRK6, DLGAP5P1, ADPGK, SLAMF6, CD6, ZBTB40, CRLF3, ARHGAP25, BTG1, THAP12P5, SELL, ITK, TXNIP, TMEM131L, SPATA13, GNG12, PRKD2, ACAP1, HNRNPA3P11, IL10RA, ICOS, RELB, KLF2, SSH2, RASGRP2,
RHOG, RASGRP4, SF1, MYO1G, ARRDC2, TAP1, ABTB1, SHKBP1, RASA3, STK4, SMCHD1, PIK3CG, RGS14, ABCA7, HCG27, PSD4, RAC2, PIK3IP1, SEMA4D, OAS2, STAT5B, POLR3E, PLCB2, ARHGAP4, DCAF15,
BTN3A1, TRANK1, PSTPIP1, R3HDM4, GIMAP8, RASSF2, ARAF, CFP, CARMIL2, P2RY10, NFAM1, RASSF3, HCK, TRMT112P7, RBL2, FAM53B, RIPOR2, CARD11, HLA-C, DDX39B, CD96, DENND1C, PDE7A, FRAT1, SASH3,
IL2RG, DOCK11, GZMM, EVL, ADCY7, UBALD2, CDKN1B, DPPA2P4, NOP53, WDR82, SIGLEC5, ADAM8, ANKHD1, TIPE2, LBH, TMEM154, SELPLG, HAPLN3, CXCR3, CLEC2D, CEACAM3, IL4R, FGFR3P6, PARVG, STAT6,
TRAPPC10, NCF4, FRAT2, RCSD1, TAGAP, CD69, KDELR2, THUMPD2, VASP, GVINP1, RBM22, FGR, PPTC7, PPP1R18, CXCR1, TAPBP, SEPTIN1, TNFRSF10C, ATG16L2, EFHD2, NLRC5, TNFSF8, ELF1, IFITM2, ADGRE3,
TFEB, NDOR1, PASK, SPI1, FAM107B, PIM1, LITAF, NDE1, NCF1B, CXCR2, GBP2, DPEP2, LAPTM5, NUP210, LFNG, FPR2, IRF1, SIPA1, CCDC69, MX2, FPR1, JAML, CD5, DDX5, SRSF5,
TRAF1, MAP3K3, DDX39A, RAB43, NUP50, IL6R, TEPSIN, LAMB1, TMC6, MCM6, CD151, VAV1, TESPA1, RIN3, PIM2, KIF15, THEMIS2, PTPRCAP, VNN2, CTAGE4, DSTN, USP3, RESF1, HMGB2, TRAV10,
CRKL, TRIM21, JAK3, YTHDC1, FUBP1, LILRB3, PUM2, CPSF7, SMG1P2, PILRA, NBEAL2, MSN, NCF1C, TRDV1, NFATC1, NFKB2, NIBAN1, CARD8, RNF44, MARF1, GPR171, GPR174, LRRC25, STAT5A, TRGV4

Transcription factor: NRF1 (nuclear respiratory factor 1)
